GO term: 2-phenylethylamine receptor activity
Species: Sus scrofa
Database: Gene Ontology annotations
Description: Combining with the biogenic amine 2-phenylethylamine to initiate a change in cell activity.
Identifier: GO:1990080
Synonyms: beta-phenylethylamine receptor activity
Parent terms: is a G protein-coupled amine receptor activity
Aspect: molecular function
Evidence codes: IBA biological aspect of ancestor; IEA electronic annotation

Genes annotated directly (1):
- A0A287AG14: enables, IBA; IEA
